Organism: Homo sapiens
Source: Harmonizome dataset Biocarta Pathways
Set type: pathway
Association: protein-pathway associations from curated pathways
Measurement: association by literature curation

Genes (9):
CUL1 SKP1 CDK2 E2F1 FBXW7 RB1 CCNE1 TFDP1 CDC34

Set: cyclin e destruction pathway
Link: http://cgap.nci.nih.gov/Pathways/BioCarta/h_fbw7Pathway
